Structure: ABplpaaaaa
Species: Caenorhabditis elegans
Database: WormBase anatomy annotations
Description: embryonic cell
Identifier: WBbt:0005893
Parent terms: is a embryonic cell

Genes expressed here (7):
- egl-18 (Putative transcription factor egl-18): WBPaper00004833
- elt-6 (Transcription factor elt-6): WBPaper00004833
- F21D5.9 (C2H2-type domain-containing protein): WBPaper00040986 | enriched, WBPaper00061340
- hcp-3 (Histone H3-like centromeric protein hcp-3): uncertain, WBPaper00005281
- hlh-16 (BHLH domain-containing protein): WBPaper00040986 | enriched, WBPaper00061340
- nhr-2 (Nuclear hormone receptor family member nhr-2): uncertain, WBPaper00002779
- ten-1 (EGF-like domain-containing protein;Teneurin-1;Tox-GHH domain-containing protein): WBPaper00025239

Genes expressed here: WBPaper00040986 (5):
- ceh-41 (Homeobox domain-containing protein)
- dsl-1 (Delta-like protein dsl-1)
- lsy-27 (Zinc finger protein lsy-27)
- pbrm-1 (Bromo domain-containing protein;HMG box domain-containing protein)
- zip-8 (bZIP transcription factor 8)

Genes expressed here: enriched, WBPaper00061340 (296):
tass-1, let-418, div-1, R06C7.6, pup-2, thk-1, fbxb-70, syd-9, sptf-1, fnci-1, kbp-4, brd-1, ceh-37, F56A8.5, epc-1, F22E5.20, T28A11.22, gcna-1, Y46G5A.7, rnr-2, B0228.1, lron-11, ced-8, mdf-2, nurf-1,
mat-3, H20J04.6, F54E7.9, H06I04.5, met-1, W04H10.6, C50F4.6, F56A8.3, fbxb-77, F40D4.17, adah-1, duxl-1, gmn-1, EEED8.15, rsa-2, sto-1, ZK1248.19, hil-3, his-24, F52E10.4, hst-2, fkh-2, bra-1, F28H1.1, F34D6.1,
F20C5.6, cutl-18, acr-17, fbxb-100, Y43F8B.2, Y47D3A.1, Y17G9B.2, trt-1, pif-1, suf-1, cpf-1, C40A11.4, F40G9.15, ced-4, Y37E11AL.3, mix-1, C24H12.1, K09E9.3, sap-49, tag-52, M01D1.12, Y53F4B.43, C35E7.5, Y75B8A.44, kin-34,
fbxb-37, cya-1, cutl-29, W04A8.3, fbxb-45, fbxc-52, ltah-1.2, fbxb-8, csa-1, unc-84, hpl-2, fbxb-66, ppm-1.G, lsm-5, JC8.7, Y71F9AL.6, fbxb-40, R166.3, efhd-1, F47H4.2, fbxa-103, T04D1.2, C40A11.6, flh-3, hrpa-1,
C43D7.8, C03D6.9, ngn-1, C06E1.1, Y41D4A.3, fbxb-71, smc-4, Y39G8B.2, hil-2, T05A7.3, ekl-4, ctf-18, nssp-81, his-72, ttx-1, cdk-8, F56A8.4, cnt-2, C35D10.7, unk-1, sup-26, cest-29, W09H1.4, rabr-1, egl-27,
cyb-3, C08F1.10, F53H1.4, bath-38, T02E9.5, ify-1, tam-1, lat-1, sfxn-2, F39F10.4, cyk-4, crim-1, Y82E9BR.17, R05D3.8, fbxc-51, F45E4.6, kbp-2, C50F2.1, Y39G10AR.9, rab-3, F26F4.8, K02B12.2, drsh-1, T24B8.3, fsn-1,
T16A1.10, F36H5.4, T28B8.1, fbxb-7, epg-7, F10D11.2, knl-2, Y47G6A.31, fbxb-10, set-1, swsn-9, unc-33, pmk-1, ccep-135, Y71F9AL.7, snr-3, fbxb-13, ric-8, cacn-1, dxbp-1, asp-4, D2030.11, cav-1, igcm-1, cec-3,
skr-21, egl-46, prp-3, C08F1.11, C40A11.2, F36H5.13, R04E5.9, fbxb-63, Y51H7C.15, fzy-1, hmg-1.2, mam-4, fbxb-18, hosl-1, hmg-1.1, algn-2, ben-1, C08F1.6, arp-6, npp-4, atz-1, W10D9.1, sgo-1, cyb-1, C39D10.5,
fbxc-25, dct-1, ces-1, polk-1, sft-1, C03C10.5, chaf-1, uev-3, Y45G5AM.7, plk-1, ZK1127.3, K07A1.15, C12D5.4, smu-2, W03F9.2, fbxc-53, bub-1, him-1, T22B7.4, lelo-3, skr-20, tcl-2, ceh-43, fbxb-41, flh-1,
T28C6.10, fbxc-40, C42D4.18, Y45G5AM.5, Y75B8A.18, Y17G9B.11, T05H4.11, jmjd-3.2, fbxb-65, tads-1, F55C9.15, B0285.3, Y94H6A.3, Y82E9BL.18, pcaf-1, fbxb-78, F21D9.11, T27A1.2, pir-2, Y49A10A.2, gfl-1, ect-2, C39B5.2, C36B1.14, T25E12.6,
pole-2, pafo-1, JC8.4, sydn-1, F59F5.5, pab-2, W04A8.1, kgb-2, mis-12, F15A4.2, cdk-1, F40G9.5, Y34D9A.3, vab-3, tmed-13, fezf-1, pqn-65, skr-19, cutl-20, bud-31, F40G9.6, cfz-2, T05H10.4, snt-2, lin-54,
phf-5, clec-144, F38B6.6, rba-1, T04H1.5, ncbp-2, Y46H3C.5, pqn-48, exo-3, Y46G5A.8, zen-4, cec-5, ham-1, hcp-4, zyg-1, htz-1, bmk-1, ate-1, fbxc-36, Y27F2A.8, sas-5
